cytoplasm protein quality control
Dictyostelium discoideum, Gene Ontology annotations

The chemical reactions and pathways resulting in the breakdown of misfolded proteins in the cytoplasm, which are either targeted to cytoplasmic proteasomes for degradation or protected by chaperones to shield thermosensitive proteins from degradation until conditions allow disaggregation and refolding.

Identifier: GO:0140455
Parent terms: is a protein quality control for misfolded or incompletely synthesized proteins
Aspect: biological process
Evidence codes: IBA biological aspect of ancestor

Genes annotated directly (1):
- DDB_G0283893 (hypothetical protein): involved in, IBA
